Organism: Homo sapiens
Source: miEAA, miRTarBase mature

microRNAs (15):
- hsa-miR-708-5p
- hsa-miR-199a-5p
- hsa-miR-3139
- hsa-miR-6858-5p
- hsa-miR-28-5p
- hsa-miR-3150b-3p
- hsa-miR-9-3p
- hsa-miR-4689
- hsa-miR-6758-5p
- hsa-miR-4784
- hsa-miR-590-3p
- hsa-miR-6856-5p
- hsa-miR-199b-5p
- hsa-miR-100-5p
- hsa-miR-1825

microRNA set: TSC22D1
